GO term: methylarsonate reductase activity
Species: Macaca mulatta
Database: Gene Ontology annotations
Description: Catalysis of the reaction: 2 glutathione + H+ + methylarsonate = glutathione disulfide + H2O + methylarsonous acid.
Identifier: GO:0050610
Parent terms: is a oxidoreductase activity, acting on phosphorus or arsenic in donors, disulfide as acceptor
Aspect: molecular function
Evidence codes: IEA electronic annotation

Genes annotated directly (3):
- F6UJ19: enables, IEA
- GSTO2 (glutathione S-transferase omega 2): enables, IEA
- GSTO1 (glutathione S-transferase omega 1): enables, IEA
